# olfactory lobe

Organism: Homo sapiens
Source: TISSUES (Jensen lab), knowledge channel; confidence from 1 to 5
Aspect: BrendaTissueOBO

An anterior projection of each cerebral hemisphere that is continuous anteriorly with the olfactory nerve; A term applied to the olfactory apparatus on the lower surface of the frontal lobe of the brain. It consists of the olfactory bulb, tract, and trigone.

Genes annotated directly (1):
- UGT2A1 (UDP glucuronosyltransferase family 2 member A1 complex locus): confidence 4, UniProtKB-RC

Identifier: BTO:0001362
Parent terms: part of frontal lobe
Child terms with annotated genes: olfactory bulb (1)
